# LINC02845

Organism: Homo sapiens
Source: Enrichr library lncHUB lncRNA Co-Expression
Set type: genes whose expression correlates most with the named gene across public RNA-seq samples
Resource: https://amp.pharm.mssm.edu/lnchub/

Genes (100):
- ABCC4 (ATP binding cassette subfamily C member 4 (PEL blood group))
- ACP3 (acid phosphatase 3)
- ACSM1 (acyl-CoA synthetase medium chain family member 1)
- ADPRM (ADP-ribose/CDP-alcohol diphosphatase, manganese dependent)
- ADRB1 (adrenoceptor beta 1)
- AKR1B15 (aldo-keto reductase family 1 member B15)
- ALDH1A3 (aldehyde dehydrogenase 1 family member A3)
- ALOX15B (arachidonate 15-lipoxygenase type B)
- ANO7 (anoctamin 7)
- ARFGAP3 (ARF GTPase activating protein 3)
- ARG2 (arginase 2)
- CAB39L (calcium binding protein 39 like)
- CAMKK2 (calcium/calmodulin dependent protein kinase kinase 2)
- CDY2A (chromodomain Y-linked 2A)
- CDY2B (chromodomain Y-linked 2B)
- CERS4 (ceramide synthase 4)
- CHRM1 (cholinergic receptor muscarinic 1)
- CHRNA2 (cholinergic receptor nicotinic alpha 2 subunit)
- COQ6 (coenzyme Q6, monooxygenase)
- CPNE4 (copine 4)
- CREB3L4 (cAMP responsive element binding protein 3 like 4)
- DHRS7 (dehydrogenase/reductase 7)
- ENTPD5 (ectonucleoside triphosphate diphosphohydrolase 5)
- ERGIC1 (endoplasmic reticulum-golgi intermediate compartment 1)
- FAAH (fatty acid amide hydrolase)
- FAM3B (FAM3 metabolism regulating signaling molecule B)
- FBXO25 (F-box protein 25)
- FOLH1 (folate hydrolase 1)
- GLB1L2 (galactosidase beta 1 like 2)
- GOLM1 (golgi membrane protein 1)
- GRHL2 (grainyhead like transcription factor 2)
- H2AC18 (H2A clustered histone 18)
- H2AC19 (H2A clustered histone 19)
- H2AJ (H2A.J histone)
- HEBP2 (heme binding protein 2)
- HERPUD1 (homocysteine inducible ER protein with ubiquitin like domain 1)
- HOXB13 (homeobox B13)
- KLK3 (kallikrein related peptidase 3)
- KLK4 (kallikrein related peptidase 4)
- LMAN1L (lectin, mannose binding 1 like)
- LRRC26 (leucine rich repeat containing 26)
- MESP1 (mesoderm posterior bHLH transcription factor 1)
- MIPEP (mitochondrial intermediate peptidase)
- MSMB (microseminoprotein beta)
- MTARC1 (mitochondrial amidoxime reducing component 1)
- NAAA (N-acylethanolamine acid amidase)
- NANS (N-acetylneuraminate synthase)
- NCAPD3 (non-SMC condensin II complex subunit D3)
- NKX3-1 (NK3 homeobox 1)
- NLRP8 (NLR family pyrin domain containing 8)
- NWD1 (NACHT and WD repeat domain containing 1)
- OAZ3 (ornithine decarboxylase antizyme 3)
- OR51E2 (olfactory receptor family 51 subfamily E member 2)
- PABPC1L2B (poly(A) binding protein cytoplasmic 1 like 2B)
- PAK1IP1 (PAK1 interacting protein 1)
- PAOX (polyamine oxidase)
- PDE9A (phosphodiesterase 9A)
- PDLIM5 (PDZ and LIM domain 5)
- PGM3 (phosphoglucomutase 3)
- PICK1 (protein interacting with PRKCA 1)
- PLB1 (phospholipase B1)
- PLPP6 (phospholipid phosphatase 6)
- PNPLA7 (patatin like domain 7, lysophospholipase)
- POTEH (POTE ankyrin domain family member H)
- PPP3CA (protein phosphatase 3 catalytic subunit alpha)
- PRAC1 (PRAC1 small nuclear protein)
- PRAC2 (PRAC2 small nuclear protein)
- RABEP2 (rabaptin, RAB GTPase binding effector protein 2)
- RCAN3 (regulator of calcineurin 3)
- RDH11 (retinol dehydrogenase 11)
- RFPL2 (ret finger protein like 2)
- RPS4Y2 (ribosomal protein S4 Y-linked 2)
- RWDD2A (RWD domain containing 2A)
- SERHL2 (serine hydrolase like 2)
- SGSM3 (small G protein signaling modulator 3)
- SLC30A4 (solute carrier family 30 member 4)
- SLC45A3 (solute carrier family 45 member 3)
- SORD (sorbitol dehydrogenase)
- SPDEF (SAM pointed domain containing ETS transcription factor)
- SPINK8 (serine peptidase inhibitor Kazal type 8 (putative))
- SPON2 (spondin 2)
- STEAP1 (STEAP family member 1)
- STEAP2 (STEAP2 metalloreductase)
- STYK1 (STY kinase 1)
- SYNE4 (spectrin repeat containing nuclear envelope family member 4)
- SYTL1 (synaptotagmin like 1)
- TESK2 (testis associated actin remodelling kinase 2)
- TMEM254 (transmembrane protein 254)
- TMPRSS2 (transmembrane serine protease 2)
- TRIM36 (tripartite motif containing 36)
- TRIM68 (tripartite motif containing 68)
- TRPM4 (transient receptor potential cation channel subfamily M member 4)
- TRPM8 (transient receptor potential cation channel subfamily M member 8)
- TRPV6 (transient receptor potential cation channel subfamily V member 6)
- TSPAN1 (tetraspanin 1)
- TXNDC16 (thioredoxin domain containing 16)
- YIPF1 (Yip1 domain family member 1)
- ZNF350 (zinc finger protein 350)
- ZNF613 (zinc finger protein 613)
- ZNF761 (zinc finger protein 761)
